# PMC9528698-NIHMS1835045-supplement-Supp Table 21 9.Xlsx-Control TTN-Gene TTN

Organism: Homo sapiens
Source: Enrichr library Rummagene kinases
Set type: gene sets mined from supplementary tables of open-access papers
Resource: https://rummagene.com/

Genes (334):
RPS25, CSRP1, ITGBL1, RPL23A, KCNQ1, RARRES1, EPHA6, TMEM45A, HES1, PLAU, RPL13, PECAM1, SELENBP1, TRIM47, RPLP0P6, IFITM2, CHRDL2, AKR1C3, C3, CDO1, CYGB, POP7, PTMA, SQSTM1, ACE2,
OOEP, DEGS1, SLC47A2, NDRG2, IER2, TM4SF1, ST3GAL5, EDNRB, SFRP1, NR4A1, TRIP10, TIMP3, PLCXD3, MAP1LC3A, RPS14, SNAI2, ADAMTS4, APLNR, BICDL1, FBLIM1, CCL11, FAM184A, RPL7, MARCKSL1, NGFR,
SLC1A2, SMIM30, IRAK2, APOL2, PCDH7, FST, CEMIP2, DDIT3, LAMA4, BIN1, ADAMTS17, FBXO2, PAMR1, C1S, CCL19, SAT2, GRID2, NAV3, ZFP36, STK40, SREBF1, PDE10A, BMPER, ADM, RPL3,
LDLR, PDGFRB, RASD1, TGFBR3, SSR4, PM20D1, MPZL1, GADD45B, HSPA1A, CDC42EP4, ZNF526, RPL34, CCL2, SELENOK, IL18R1, AZGP1, PLA2G2A, DEPP1, RAB13, BCL3, TMSB4X, BCAR3, ADH1A, PLIN2, BAMBI,
CARHSP1, NQO1, DHRS3, RARA, GABARAP, SDC4, CDON, APOL4, LSAMP, ID3, BRIX1, C1R, LAMTOR5, BMX, ATP8B4, PPM1L, RPLP2, PDE1C, TPST1, GSTM4, ADH1B, NOVA1, AKR1C1, WDR76, APOD,
H1-0, CCN1, TBX20, CCL8, AGPAT2, PPP1R3C, S100A6, CORO6, PRDX4, TRMT112, MLF2, MMP14, PGF, CHI3L1, APOL3, MARCHF3, EIF4A1, RGS16, MIDN, A4GALT, ADAMTSL2, SPAG7, ID2, CXCL2, SELENOM,
DRAP1, MAOA, AMPD1, HSPA1B, ADCY1, PINX1, CD38, PAOX, TOB1, G0S2, NUPR1, EPHX1, GNAO1, INSRR, AKR1B1, AKR1C4, MKRN3, BHLHE40, C7, RNASE4, BAHCC1, FTL, KPNA2, MYH6, ABCB11,
STEAP4, AK1, SLC47A1, SRPX, TXNRD1, IFITM3, LRP4, PTGIR, CCL13, DLK1, ZDHHC14, DPP7, KCND3, VASN, HNRNPA1, TNFRSF1A, SLC38A4, CCL21, CXCL10, KCNE4, CATSPERB, SERTAD3, SOCS1, TMEM176B, ADRB1,
CTSC, PKNOX2, EMP3, AKR1C2, POLD2, DUSP1, SAA1, TMEM100, GPC3, C1QTNF1, NRP1, SH3GL2, NOCT, LPIN1, SLC26A3, LDHA, PIM1, FTH1, PTGFR, VEGFD, RASSF5, LARP6, PTGIS, DAZAP2, FGF7,
JUNB, APOL1, CXCL3, HNRNPA1L2, APOE, NPPC, CXCL12, ARHGEF3, RPL31, TMEM176A, RAB11B, GNA14, ORMDL2, NPC2, FABP4, PGD, CSF1, RPS17, AUP1, EPB41, RPL13A, RPS18, SAA2, MRGPRF, RIPOR3,
TIGAR, CFD, NAMPT, ST3GAL4, RAB34, RNF122, ADH1C, NPM1, ISOC1, MTSS2, FGF10, MGST1, OSMR, SOCS3, ACTN1, ACADVL, EHBP1, CXCL14, IRF2BPL, GPRC5A, FAM227B, SLC2A3, MID1IP1, RPLP0, NTRK2,
APRT, MRPL28, NALCN, CXCL1, TNFAIP6, FBXO6, MT2A, TNFAIP2, PSMA4, IRF1, ICAM1, TCF24, TMEM147, LY6E, G6PD, PRICKLE1, ELANE, CDH4, RBP1, FGFR4, RPS27, PPL, SCARA5, BTG1, MVP,
HNRNPA1L3, BLVRB, FAIM2, GRIK2, ABCC2, EFEMP1, MTHFR, SH3BGRL3, PPARG, RPL21, CD63, SLC2A14, GPX4, PTGES, CHSY1, KAZN, FOS, EDF1, KLF10, CFL1, MT1X, S100A4, ADA, ADAMTS19, RNF152,
GPC5, LDB2, RPS15A, GPX3, GSTM3, TUFM, ST8SIA1, IGFBP4, MFAP2

Study: PMC9528698
